Gene-disease associations from all sources, text mining included, DisGeNET
Organism: Homo sapiens

Foveoschisis: MFRP
Fowler syndrome: FLVCR2, FLVCR1
Fractional shortening: SLC1A4, SMARCB1, LINC00964, LINC02245
Fracture infection: ERCC8, CSH1, CSH2, HSPA9
Fragile X chromosome: FMR1
Fragile teeth: TNFRSF11A
Fragmented elastic fibers in the dermis: ATP6V1A, ATP6V1E1, ATP6V0A2, CYP26C1
Fragmented epiphyses: COMP
Fragmented sleep: CSF2, FABP7, HCRTR1, LAMC2, REM1
Fragmented, irregular epiphyses: COMP
Fragments of torsion dystonia: CACNA1A
Franceschetti-Klein syndrome: TCOF1
Frank Breech Presentation: COL2A1
Freckled genitalia: BMPR1A, PTEN
Freckles in sun-exposed areas: HPS1, MC1R, OCA2, POLH, HUWE1
Free sialic acid storage disease: SLC17A5
Free-floating anxiety: COMT
Freemartin: AMH, VIP
Freemartinism: AMH
Freezing of gait: MAPT
Frequent Giardia lamblia infestation: SH3KBP1
Frias syndrome: BMP4
Fried syndrome: AP1S2
Froehlich's Syndrome: CYP17A1
Frog-leg posture: RYR1
Frontal Encephalocele: ESCO2
Frontal Epilepsy, Benign, Childhood: CHRNA4, CHRNB2, SLC4A10, KCNT1
Frontal balding: DMPK, NR3C1, CNBP, WNT4
Frontal cutaneous lipoma: ALX3
Frontal hirsutism: FLNA, CKAP2L
Frontal lobe atrophy: MEF2C
Frontal open bite: ADAMTS2
Frontal release signs: TBP, WDR45, CHMP2B
Frontolimbic dementia: MAPT
Frontometaphyseal dysplasia: FLNA, MAP3K7, MADD, TAB2
Frontonasal dysplasia, severe microphthalmia, severe facial clefting syndrome: ALX1
Frontoparietal cortical dysplasia: TUBB2B
Frontoparietal polymicrogyria: ADGRG1, SRPX2, TBC1D20, TUBB2B
Fructosamine measurement: RCN3
Fructose-1,6-Diphosphatase Deficiency: FBP1, PCAT7
